Gene set: PMC3087601__F1
Species: Homo sapiens
Database: Harmonizome dataset PFOCR Pathway Figure Associations 2023
Description: Cellular and bacterial profiles associated with oral epithelium-microbiota interactions (Pathway Figure Optical Character Recognition, )
Study: PMC3087601
Link: https://pfocr.wikipathways.org/figures/PMC3087601__F1.html
Set type: pathway

Genes (11):
- SMAD4 (SMAD family member 4)
- BUB3 (BUB3 mitotic checkpoint protein)
- CDK7 (cyclin dependent kinase 7)
- CDC45 (cell division cycle 45)
- MDM2 (MDM2 proto-oncogene)
- SKP2 (S-phase kinase associated protein 2)
- CDC6 (cell division cycle 6)
- ATM (ATM serine/threonine kinase)
- ATR (ATR checkpoint kinase)
- PCNA (proliferating cell nuclear antigen)
- CDK2 (cyclin dependent kinase 2)
